elongation factor-2 kinase activity
Bos taurus, Gene Ontology annotations

Catalysis of the reaction: ATP + [elongation factor 2] = ADP + [elongation factor 2] phosphate.

Identifier: GO:0004686
Synonyms: eEF-2 kinase activity
Parent terms: is a calcium/calmodulin-dependent protein kinase activity
Aspect: molecular function
Evidence codes: IBA biological aspect of ancestor; IEA electronic annotation

Genes annotated directly (1):
- EEF2K (eukaryotic elongation factor 2 kinase): enables, IEA; IBA
